Organism: Homo sapiens
Source: Rat Genome Database disease ontology annotations
Evidence codes: ISO sequence orthology

Genes annotated directly (1):
- HMGCR (3-hydroxy-3-methylglutaryl-CoA reductase): ISO PMID:19578821

Disease: Surgical Wound Dehiscence
Pathologic process consisting of a partial or complete disruption of the layers of a surgical wound.
Identifier: DOID:9009046
Parent terms: is a Postoperative Complications
